Organism: Homo sapiens
Source: Harmonizome
Protein domains predicted for gene products based on sequence similarity to known domain signatures

EARS2, EPRS1, QARS (Glutamyl/glutaminyl-tRNA synthetase, class Ib, alpha-bundle domain)
NAB1 (Nab1, C-terminal)
NDUFS4, WDR93 (NADH dehydrogenase ubiquinone Fe-S protein 4, mitochondrial)
GALT (Galactose-1-phosphate uridyl transferase, class I)
DHFR, DHFR2 (Dihydrofolate reductase domain)
SCN3B (Sodium channel subunit beta-3)
GADD45GIP1 (Growth arrest/ DNA-damage-inducible protein-interacting protein 1)
ACOT1, ACOT2, ACOT4, BAAT (Acyl-CoA thioesterase, long chain)
NQO1, NQO2 (Flavodoxin-like fold)
MRPS12 (Ribosomal protein S12, bacteria)
THOC1 (THO complex, subunit THOC1)
SH3BP5, SH3BP5L (SH3-binding 5)
GTF2F1, GTF2F2 (Transcription Factor IIF, Rap30/Rap74, interaction)
COL18A1 (Collagen alpha-1(XVIII) chain)
UMPS (Orotidine 5'-phosphate decarboxylase, active site)
SNTB2 (Beta-2-syntrophin)
SMARCC1 (SWI/SNF complex subunit SMARCC1)
LSP1 (Lymphocyte-specific protein)
UCHL5 (Ubiquitinyl hydrolase, UCH37 type)
NDUFS1 (NADH-quinone oxidoreductase, chain G, C-terminal)
POLR3C (RNA polymerase III Rpc82, C -terminal)
ZNF276 (Zinc finger, AD-type)
KDELR1, KDELR2, KDELR3 (ER lumen protein retaining receptor)
SLK (UVR domain)
AKAP7, AKAIN1 (Protein kinase A anchor protein, RI-RII subunit-binding domain)
TIMM44 (Tim44-like domain)
HTR3A (5-hydroxytryptamine 3 receptor, A subunit)
SEC16A, SEC16B (COPII coat assembly protein, Sec16)
RPL31 (Ribosomal protein L31e)
MRPL1 (Ribosomal protein L1, mitochondrial)

Collection: InterPro Predicted Protein Domain Annotations
